Ventricular hypertrophy
Homo sapiens, DisGeNET, all sources

UMLS: C0340279
Class: Disease or Syndrome

Score 0.1 to 0.3 (24):
MYBPC3, LMNA, TNNI3, AGL, BRAF, CACNA1D, SLC25A20, CAV1, FHL1, FOS, GYG1, PKHD1, PMM2, PPARG, RPL5, SGCD, CHST3, AGPAT2, BSCL2, NOD2, SLC2A10, GPR101, CAVIN1, NSMCE2

Score below 0.1, mostly text-mined (36):
PRKAG2 ATF3 ACE AGT AGTR1 APRT CSF2 EDN1 ACSL1 HLA-C IRF1 LAMP2 MFAP1 PIK3CA PIK3CB PIK3CD PIK3CG POMC PPP3R1 PTGS2 REN SPP1 TNNT2 VCL VDR
DDAH1 BMP10 ACAD9 TAS2R13 ST6GALNAC1 SUCNR1 TRIB3 CARD6 MYOCD NLRP3 MIR29A
